Organism: Homo sapiens
Source: TransmiR v3, ChIP-seq

Level 1: binding at a predicted promoter (34):
hsa-mir-10398 hsa-mir-12128 hsa-mir-12136 hsa-mir-128-1 hsa-mir-30b hsa-mir-30d hsa-mir-3137 hsa-mir-3652 hsa-mir-3675 hsa-mir-3679 hsa-mir-3692 hsa-mir-3909 hsa-mir-4519 hsa-mir-4521 hsa-mir-4638 hsa-mir-4678 hsa-mir-4738 hsa-mir-4999 hsa-mir-548al hsa-mir-548ay hsa-mir-5571 hsa-mir-6073 hsa-mir-640 hsa-mir-6529 hsa-mir-6721
hsa-mir-6779 hsa-mir-6784 hsa-mir-6794 hsa-mir-6810 hsa-mir-6853 hsa-mir-6881 hsa-mir-7107 hsa-mir-7108 hsa-mir-760

Level 2: binding at a promoter supported by high-throughput data (51):
hsa-mir-1256, hsa-mir-1273d, hsa-mir-1302-4, hsa-mir-1306, hsa-mir-148b, hsa-mir-1914, hsa-mir-2277, hsa-mir-3122, hsa-mir-3162, hsa-mir-3165, hsa-mir-32, hsa-mir-3607, hsa-mir-3618, hsa-mir-3654, hsa-mir-3655, hsa-mir-3940, hsa-mir-4459, hsa-mir-4485, hsa-mir-4512, hsa-mir-4517, hsa-mir-4639, hsa-mir-4677, hsa-mir-4748, hsa-mir-4753, hsa-mir-4781,
hsa-mir-5088, hsa-mir-5187, hsa-mir-581, hsa-mir-612, hsa-mir-638, hsa-mir-647, hsa-mir-6735, hsa-mir-6752, hsa-mir-6758, hsa-mir-6766, hsa-mir-6769a, hsa-mir-6791, hsa-mir-6793, hsa-mir-6802, hsa-mir-6803, hsa-mir-6804, hsa-mir-6805, hsa-mir-6806, hsa-mir-6833, hsa-mir-6834, hsa-mir-6852, hsa-mir-6873, hsa-mir-6886, hsa-mir-769, hsa-mir-8063,
hsa-mir-937

Transcription factor: DEAF1 (DEAF1 transcription factor)
